# Gastrointestinal Dysfunction

Organism: Homo sapiens
Source: Harmonizome dataset DisGeNET Gene-Phenotype Associations
Set type: phenotype
Association: gene-phenotype associations curated from genetic association studies
Measurement: genetic association by data aggregation from genome-wide association and other genetic association studies

Genes (15):
- BGLAP (bone gamma-carboxyglutamate protein)
- CBLIF (cobalamin binding intrinsic factor)
- CEACAM1 (CEA cell adhesion molecule 1)
- GRM7 (glutamate metabotropic receptor 7)
- HP (haptoglobin)
- LRRK2 (leucine rich repeat kinase 2)
- MIF (macrophage migration inhibitory factor)
- MLN (motilin)
- MT3 (metallothionein 3)
- NFE2L2 (NFE2 like bZIP transcription factor 2)
- NLGN3 (neuroligin 3)
- OPRM1 (opioid receptor mu 1)
- SLC15A1 (solute carrier family 15 member 1)
- SNCA (synuclein alpha)
- TTR (transthyretin)

Link: https://www.disgenet.org/browser/0/1/0/C0679407
